Organism: Danio rerio
Source: Gene Ontology annotations
Aspect: biological process
Evidence codes: IMP mutant phenotype

Genes annotated directly (1):
- hdac1 (histone deacetylase 1): acts upstream of or within, IMP PMID:24779377

GO term: osteoblast proliferation
The multiplication or reproduction of osteoblasts, resulting in the expansion of an osteoblast cell population. An osteoblast is a bone-forming cell which secretes an extracellular matrix. Hydroxyapatite crystals are then deposited into the matrix to form bone.
Identifier: GO:0033687
Parent terms: is a cell population proliferation
